GO term: HLA-E specific inhibitory MHC class Ib receptor activity
Species: Homo sapiens
Database: Gene Ontology annotations
Description: Combining with a MHC class Ib molecule of the HLA-A subclass to mediate signaling that inhibits activation of a lymphocyte.
Identifier: GO:0062082
Parent terms: is a inhibitory MHC class Ib receptor activity
Aspect: molecular function
Evidence codes: IBA biological aspect of ancestor; IDA direct assay

Genes annotated directly (2):
- KLRC1 (killer cell lectin like receptor C1): enables, IDA PMID:18064301; IDA PMID:9486650
- KLRD1 (killer cell lectin like receptor D1): enables, IDA PMID:9486650; IBA
